Organism: Homo sapiens
Source: Enrichr library Enrichr Submissions TF-Gene Coocurrence
Set type: genes that most often occur with a transcription factor in gene lists submitted by users
Resource: http://amp.pharm.mssm.edu/Enrichr

Genes (299):
BIRC6, UTRN, MGA, WNK1, SMARCA2, SP3, MTUS1, ARID1A, MACF1, TCF7L2, PRKCSH, TRPS1, MBNL1, PTEN, GSK3B, CLOCK, NCOA1, JARID2, TSC22D2, TRIO, DICER1, KMT2A, NRIP1, NAV2, KLHL24,
HIPK1, ZNF292, ATF3, SERPINB8, DDR2, EGFR, FOS, BMPR2, TNPO1, PITRM1, VEGFA, CREBBP, MELTF, EEA1, GSE1, ZNF148, ETV6, DST, NCOA3, NEDD9, LRRFIP1, CTDSP2, SLC38A1, ANKRD17, MEF2A,
CREB1, HELZ, DDIT4, ASH1L, HIVEP1, PDE4D, RB1CC1, FLNB, HIVEP2, JMJD1C, NKTR, KDM6B, PRRC2C, REV3L, ARID1B, NCOA2, OGT, SOS1, ARHGEF12, NIPBL, BRWD1, KLF3, MAP3K1, SYNE1, KLF10,
CHD6, HIPK2, FEM1C, FOXN3, SORL1, DMTF1, RC3H1, TRAF3, REL, CHD7, STAT1, CHD2, CHD1, RREB1, KAT2B, TCF12, SMG1, TAOK1, AURKB, ATAD2B, HECA, PICALM, MAN1A2, EP300, FNDC3A,
NUFIP2, AFF1, PHIP, APC, UBN2, ARRDC3, MED13L, PHF3, HIF1A, ETS1, MYH9, DOCK4, SPTBN1, CELF2, JAK2, SMAD3, BACH1, KDM2A, PIK3R1, CFLAR, SPAG9, SYNE2, XRN1, ASAP1, SETD2,
BACH2, BHLHE40, KMT2E, ABHD2, PRNP, CPEB2, TAB2, ANKRD11, WAC, PXDN, ANKRD12, CNOT6L, BAZ2A, STAT3, TNIK, ZFHX3, MRTFA, HOOK3, PRDM2, KLF6, USP25, NAMPT, IGF1R, EGR1, CPEB4,
NFAT5, IRS2, RBM33, DYRK1A, ATXN2, FOXP1, AGO2, FOXO3, CCNT2, ERBIN, NLRP6, ATRX, LRIG1, NOTCH2, LRP6, AKAP13, EPC2, ATXN1, NCOR2, NEDD4L, ATF7IP, BCL2, INO80D, BTG2, TNFAIP3,
GPI, PTP4A1, RABGAP1L, CUX1, ZMYND8, IQGAP1, CELSR1, ARHGAP26, ELK4, HERC1, PTP4A3, TFRC, MDM4, RORA, PCMTD1, MED13, PIK3C2A, ZBTB20, RICTOR, WSB1, HIPK3, FNDC3B, NFIA, NR4A2, CD44,
PIGU, HUWE1, ASXL2, COLEC11, PPP1R12A, ATM, ARID4A, KLF7, USP34, POLR1G, TNRC6B, HHAT, IL6ST, FCHO2, ACAP2, APP, RANBP2, FOSL2, TRIP12, LNPEP, LCOR, KAT6A, PCNX1, ZSWIM6, CCNL1,
NF1, MAN2A1, DDX3X, HOOK2, MCL1, BPTF, SATB1, EFNA2, FRYL, DMXL1, UBR5, CEP350, NFIB, TLE4, PHC3, AFF4, NR2C2, CRIM1, ZMYM2, SSH2, TRIB1, CHD9, TRIM33, BBX, AUTS2,
BCL6, ARID2, AHNAK, LPP, KAT6B, VPS13B, ARID4B, VPS13C, ZEB2, ZEB1, CDKN1A, HOOK1, LYST, NR3C1, ZFP36L2, KMT2C, ARID5B, TCF4, TBL1XR1, BAZ1A, BAZ2B, HDAC4, ROCK1, PDPK1, TET2,
PNISR, FAM13B, RERE, TOP1, SKIL, SETD5, RIPOR2, KIF1B, OTUD4, ZCCHC2, ZFP36L1, CD2AP, DLC1, BCL2L11, SRCAP, MYCBP2, TEAD1, NCOR1, BRAF, ABCA1, WDFY3, SLC38A2, TNRC6A, KDM7A

Set: ATXN7
